D-galactarate catabolic process
Escherichia coli K-12, Gene Ontology annotations

The chemical reactions and pathways resulting in the breakdown of D-galactarate, the anion of galactaric acid.

Identifier: GO:0046392
Synonyms: galactarate breakdown; galactarate catabolism; galactarate degradation
Parent terms: is a carbohydrate catabolic process; is a aldaric acid catabolic process; is a galactarate metabolic process; is a dicarboxylic acid catabolic process
Aspect: biological process
Evidence codes: IBA biological aspect of ancestor; IDA direct assay; IEA electronic annotation; IEP expression pattern

Genes annotated directly (4):
- garD (galactarate dehydratase): acts upstream of or within, IDA PMID:9772162 | involved in, IEA; IBA
- garK (glycerate 2-kinase 1): acts upstream of or within, IEP PMID:4887503
- garR (tartronate semialdehyde reductase): acts upstream of or within, IDA PMID:9772162 | involved in, IBA; IEA
- garL (alpha-dehydro-beta-deoxy-D-glucarate aldolase): acts upstream of or within, IDA PMID:9772162 | involved in, IEA
